Organism: Homo sapiens
Source: Orphanet rare diseases and associated genes

Associated genes (10):
- SDR9C7 (short chain dehydrogenase/reductase family 9C member 7): disease-causing germline mutation(s), PMID:28906551 PMID:28369735
- ABCA12 (ATP binding cassette subfamily A member 12): disease-causing germline mutation(s), PMID:22739337 PMID:20301593
- CYP4F22 (cytochrome P450 family 4 subfamily F member 22): disease-causing germline mutation(s), PMID:22739337 PMID:20301593
- ALOX12B (arachidonate 12-lipoxygenase, 12R type): disease-causing germline mutation(s), PMID:22739337 PMID:20301593
- NIPAL4 (NIPA like domain containing 4): disease-causing germline mutation(s), PMID:22739337 PMID:20301593
- ASPRV1 (aspartic peptidase retroviral like 1): disease-causing germline mutation(s), PMID:32516568
- LIPN (lipase family member N): disease-causing germline mutation(s), PMID:21439540
- TGM1 (transglutaminase 1): disease-causing germline mutation(s), PMID:22739337 PMID:20301593
- SULT2B1 (sulfotransferase family 2B member 1): disease-causing germline mutation(s) (loss of function), PMID:28575648
- ALOXE3 (arachidonate epidermal lipoxygenase 3): disease-causing germline mutation(s), PMID:25423909 PMID:21668430 PMID:19131948

Disease: Lamellar ichthyosis
A rare autosomal recessive congenital ichthyosis characterized by the presence of large scales all over the body without significant erythroderma.
Identifier: ORPHA:313
Parent terms: is a Autosomal recessive congenital ichthyosis
